microRNA set: mir-23
Species: Rattus norvegicus
Database: miEAA, miRBase Family precursor

microRNAs (2):
rno-mir-23b rno-mir-23a
